Organism: Homo sapiens
Source: Enrichr library Jensen COMPARTMENTS
Set type: proteins located in a subcellular compartment
Resource: http://compartments.jensenlab.org/

Genes (16):
- CLDN4 (claudin 4)
- CLDN5 (claudin 5)
- CLDN6 (claudin 6)
- CLDN7 (claudin 7)
- CLDN8 (claudin 8)
- CXADR (CXADR cell adhesion molecule)
- FZD6 (frizzled class receptor 6)
- JUP (junction plakoglobin)
- MPDZ (multiple PDZ domain crumbs cell polarity complex component)
- MTCL1 (microtubule crosslinking factor 1)
- NEDD4 (NEDD4 E3 ubiquitin protein ligase)
- OCLN (occludin)
- PALM (paralemmin)
- THBD (thrombomodulin)
- TJP1 (tight junction protein 1)
- TMEM114 (transmembrane protein 114)

Gene set: Apicolateral plasma membrane
